Organism: Xenopus laevis
Source: Alliance of Genome Resources disease annotations
Evidence codes: IEA electronic annotation

Associated genes (2):
- sepsecs.L (Sep (O-phosphoserine) tRNA:Sec (selenocysteine) tRNA synthase L homeolog): implicated via orthology, IEA based on SEPSECS (Hsa)
- sepsecs.S (Sep (O-phosphoserine) tRNA:Sec (selenocysteine) tRNA synthase S homeolog): implicated via orthology, IEA based on SEPSECS (Hsa)

Disease: pontocerebellar hypoplasia type 2D
A pontocerebellar hypoplasia that is characterized by progressive microcephaly, profound intellectual disability, spasticity and seizure, has material basis in autosomal recessive inheritance of mutation in the SEPSECS gene.
Identifier: DOID:0060270
Synonyms: CEREBELLOCEREBRAL ATROPHY, PROGRESSIVE; PCCA; PCH2D
Parent terms: is a autosomal recessive disease; is a pontocerebellar hypoplasia type 2
